Organism: Homo sapiens
Source: Gene Ontology annotations
Aspect: biological process
Evidence codes: IBA biological aspect of ancestor; IDA direct assay; IEA electronic annotation

Genes annotated directly (1):
- SLC17A5 (solute carrier family 17 member 5): acts upstream of or within, IDA PMID:10581036 | involved in, IBA; IEA

GO term: sialic acid transport
The directed movement of sialic acid into, out of or within a cell, or between cells, by means of some agent such as a transporter or pore.
Identifier: GO:0015739
Parent terms: is a carboxylic acid transport
